Gene list: Deep Philtrum
Species: Homo sapiens
Database: Harmonizome dataset DisGeNET Gene-Phenotype Associations
Description: Accentuated, prominent philtral ridges giving rise to an exaggerated groove in the midline between the nasal base and upper vermillion border. (Human Phenotype Ontology, HP_0002002)
Link: https://www.disgenet.org/browser/0/1/0/C1839797
Set type: phenotype
Association: gene-phenotype associations curated from genetic association studies
Measurement: genetic association by data aggregation from genome-wide association and other genetic association studies

Genes (42):
- ARID2 (AT-rich interaction domain 2)
- ATP6V1B2 (ATPase H+ transporting V1 subunit B2)
- BRAF (B-Raf proto-oncogene, serine/threonine kinase)
- CBL (Cbl proto-oncogene)
- CHSY1 (chondroitin sulfate synthase 1)
- DNMT3A (DNA methyltransferase 3 alpha)
- DPM2 (dolichyl-phosphate mannosyltransferase subunit 2, regulatory)
- EBF3 (EBF transcription factor 3)
- EED (embryonic ectoderm development)
- EFTUD2 (elongation factor Tu GTP binding domain containing 2)
- EXT1 (exostosin glycosyltransferase 1)
- EZH2 (enhancer of zeste 2 polycomb repressive complex 2 subunit)
- FBN1 (fibrillin 1)
- FBN2 (fibrillin 2)
- HRAS (HRas proto-oncogene, GTPase)
- KCNK4 (potassium two pore domain channel subfamily K member 4)
- KIF11 (kinesin family member 11)
- MAP3K7 (mitogen-activated protein kinase kinase kinase 7)
- MED12 (mediator complex subunit 12)
- MGP (matrix Gla protein)
- NAA10 (N-alpha-acetyltransferase 10, NatA catalytic subunit)
- NBN (nibrin)
- NRAS (NRAS proto-oncogene, GTPase)
- NSD1 (nuclear receptor binding SET domain protein 1)
- OCRL (OCRL inositol polyphosphate-5-phosphatase)
- OFD1 (OFD1 centriole and centriolar satellite protein)
- PAM16 (presequence translocase associated motor 16)
- PBX1 (PBX homeobox 1)
- PIGS (phosphatidylinositol glycan anchor biosynthesis class S)
- PIGT (phosphatidylinositol glycan anchor biosynthesis class T)
- PPP1CB (protein phosphatase 1 catalytic subunit beta)
- PTPN11 (protein tyrosine phosphatase non-receptor type 11)
- RPS6KA3 (ribosomal protein S6 kinase A3)
- SETD5 (SET domain containing 5)
- SHOC2 (SHOC2 leucine rich repeat scaffold protein)
- SMOC1 (SPARC related modular calcium binding 1)
- SOS1 (SOS Ras/Rac guanine nucleotide exchange factor 1)
- SUZ12 (SUZ12 polycomb repressive complex 2 subunit)
- TALDO1 (transaldolase 1)
- TFAP2A (transcription factor AP-2 alpha)
- TRPS1 (transcriptional repressor GATA binding 1)
- UBE2A (ubiquitin conjugating enzyme E2 A)
